# 5730507C01Rik

Organism: Mus musculus
Source: miEAA, miRTarBase mature

microRNAs (4):
mmu-miR-669n, mmu-miR-496a-3p, mmu-miR-592-5p, mmu-miR-1199-5p
